# synapse part

Organism: Homo sapiens
Source: Harmonizome dataset LOCATE Curated Protein Localization Annotations
Set type: cellular component
Association: protein-cellular component associations from low-throughput or high-throughput protein localization assays
Measurement: association by data aggregation

Any constituent part of a synapse, the junction between a nerve fiber of one neuron and another neuron or muscle fiber or glial cell. (Gene Ontology, GO_0044456)

Genes (26):
- RAB3A (RAB3A, member RAS oncogene family)
- VAMP1 (vesicle associated membrane protein 1)
- SYT5 (synaptotagmin 5)
- CSNK1A1 (casein kinase 1 alpha 1)
- SCAMP1 (secretory carrier membrane protein 1)
- SYN2 (synapsin II)
- DTNBP1 (dystrobrevin binding protein 1)
- VAMP7 (vesicle associated membrane protein 7)
- GRM8 (glutamate metabotropic receptor 8)
- SVOP (SV2 related protein)
- MAP6 (microtubule associated protein 6)
- SEPTIN5 (septin 5)
- SYN3 (synapsin III)
- SYNGR3 (synaptogyrin 3)
- SCAMP5 (secretory carrier membrane protein 5)
- DPYSL3 (dihydropyrimidinase like 3)
- SLC17A6 (solute carrier family 17 member 6)
- SYT7 (synaptotagmin 7)
- SV2C (synaptic vesicle glycoprotein 2C)
- CADPS2 (calcium dependent secretion activator 2)
- RAB3C (RAB3C, member RAS oncogene family)
- RAB3B (RAB3B, member RAS oncogene family)
- SYNJ1 (synaptojanin 1)
- SYT1 (synaptotagmin 1)
- RPH3A (rabphilin 3A)
- TRPV1 (transient receptor potential cation channel subfamily V member 1)

Link: http://locate.imb.uq.edu.au/searchpages/HumanGO:0044456.shtml
